Organism: Homo sapiens
Source: Orphanet rare diseases and associated genes

Associated genes (1):
- SH3PXD2B (SH3 and PX domains 2B): disease-causing germline mutation(s) (loss of function), PMID:20137777

Disease: Frank-Ter Haar syndrome
A rare primary bone dysplasia characterized by megalocornea, multiple skeletal anomalies, characteristic facial dysmorphism (wide fontanels, prominent forehead, hypertelorism, prominent eyes, full cheeks and micrognathia) and developmental delay.
Identifier: ORPHA:137834
Parent terms: is a Otopalatodigital syndrome spectrum disorder
